microRNA set: NUFIP1
Species: Homo sapiens
Database: miEAA, miRTarBase mature

microRNAs (2):
hsa-miR-215-5p hsa-miR-192-5p
